Organism: Mus musculus
Source: miEAA, miRTarBase mature

microRNAs (20):
mmu-miR-1192, mmu-miR-194-5p, mmu-miR-1b-5p, mmu-miR-297b-3p, mmu-miR-329-3p, mmu-miR-362-3p, mmu-miR-466a-3p, mmu-miR-466b-3p, mmu-miR-466c-3p, mmu-miR-466d-3p, mmu-miR-466e-3p, mmu-miR-466f-3p, mmu-miR-466i-3p, mmu-miR-466m-3p, mmu-miR-466o-3p, mmu-miR-466p-3p, mmu-miR-467g, mmu-miR-495-3p, mmu-miR-5108, mmu-miR-802-5p

microRNA set: Tdrd1
